Disease: Joubert Syndrome 27
Species: Rattus norvegicus
Database: Alliance of Genome Resources disease annotations
Description: A Joubert syndrome that has material basis in homozygous or compound heterozygous mutation in the B9D1 gene on chromosome 17p11.
Identifier: DOID:0110996
Synonyms: JBTS27
Parent terms: is a Joubert syndrome; is a intellectual disability
Evidence codes: IEA electronic annotation

Associated genes (1):
- B9d1 (B9 domain containing 1): implicated via orthology, IEA based on B9D1 (Hsa)
